Organism: Homo sapiens
Source: ChEA3 tissue library, lymphatic
Content: genes co-expressed with the factor in samples of this tissue

Co-expressed genes (300):
ZNF493, OLA1P3, ZNF506, CDK12, ZNF430, MYLK3, ZNF737, CSPG4P12, DDX6, TUT4, RP11-10O17.1, USF3, ZNF708, RP11-307A17.2, SMG1, RP11-386I23.1, BRD10, ASH1L, SMAD2, TBCK, CEP135, AKAP13, ZNF626, MYCBP2, PDE6A,
AKR1B15, ZNF780B, ZNF701, ZNF585A, ZNF674, ZNF814, ACOT11, PHF3, ZNF543, RP5-1000K24.2, POU5F2, SHISAL2A, NPAP1, ZNF43, RP11-484L7.2, DLEU1, UTY, GLB1L3, JMJD1C, ZNF546, ZNF721, GALR1, OPRM1, DPY19L2P2, EP300,
ESR2, CTDSPL2, SMIM31, NIPBL, COA1, KMT2A, KIAA2012, RP11-274B21.1, ZNF490, UGT8, NSD3, C12orf42, SETX, ZNF562, AKAP9, CHD2, EDRF1, ZNF765, LRCH3, INO80D, BPTF, STK4, RP11-849H4.2, TMEM182, MTERF1,
PHC3, ZNF525, SETD2, ZNF417, ZNF681, TMEM14EP, USP34, BIRC6, HNRNPA1P54, ZNF670-ZNF695, ZNF675, CCSER1, ZNF782, ZNF714, TNRC6B, EFCAB5, PCDHA4, CHD9, KAT6B, ZNF445, YWHAQP5, ZNF519, GADL1, ZNF549, RSBN1,
ZNF407, ALMS1, CYB5R4, RBM12B, ZNF594, ZNF268, GTF2IP7, EPC1, MPV17L, HYKK, HTN3, TEX9, TMEM131L, FOXL2NB, CNTRL, PHLPP2, SPATA17, CCDC91, MED13, CEP350, DMXL1, ZNF774, TAS2R30, SIMC1, KMT2C,
LRIG2, ACSF3, CYB5R5, USP37, ASB14, ZNF66, DOP1A, CA6, TET2, RESF1, ZCCHC7, KRABD5, DOCK11, CRYBB2P1, ZNF233, RP5-1198O20.5, INTS6, PPP5D1P, SPEN, ZNF85, ZNF37A, SLC14A2, KCNV1, ZNF253, ZNF175,
ATP10B, MED28, ZBTB20, AGO3, RP11-586D19.1, TULP4, PFN1P2, ZNF292, ZNF790, VPS13B, CDKL5, NANOG, RP11-646I6.3, KIF6, KMT2E, SHPRH, ZNF773, ATP6V0A2, ZNF551, CCDC148, MGA, TCEANC2, CCDC7, TRIM72, CNOT1,
RBM15, PRDM7, CYP4F8, ZNF484, ITSN2, MBD5, YLPM1, PCDHA10, AL365202.1, ZNF571, SCAF11, APOBEC3F, RP11-455G16.1, INO80, UBE3D, PUS7L, KIAA1328, ZSCAN12, ZNF100, PCM1, SLC13A4, ZBTB25, NCOA3, AC073333.1, TTC21B,
TTC34, MCPH1, BBIP1, KLC3, CFL1P1, TRIM38, NPAT, CENPC, HELB, NCOR1, GPATCH2L, ZNF160, NSD1, RP11-507M3.1, KANSL1, LRRC18, CCDC18, LINC02210, SLC35E3, SLC6A20, HIVEP2, TYW5, LINC02898, MAS1, KB-1980E6.2,
ZNF28, RGS17P1, ZFC3H1, ADAMTSL3, SON, XRN1, ODCP, RP11-44D5.1, PRRC2C, TMEM78, ZNF382, ZNF891, FBXL20, ZNF826P, ZNF808, CTD-2554C21.2, RAD51B, DNAJB7, XRCC2, RP5-1063M23.3, ALG11, ZNF441, ZNF793, RLF, FRYL,
MEIOC, DYRK1A, ATF7IP, GCC2, PDK1, IYD, DMTF1, XKR9, CTD-2521M24.4, CHRM5, PIK3C3, ZNF606, VPS53, AL023806.1, MAP3K1, PIAS1, ZNF586, ZNF8, REL, BACH2, DMAC2L, ATXN3, ZNF573, ZNF678, RP11-124L9.2,
PAPOLG, NDE1, VPS13C, SCAND2P, KRT8P46, FAM228B, NIN, SYNRG, RP5-1049G16.4, ATXN7, CEP192, ZNF92, CTD-2568A17.1, MTRNR2L11, CTC-281F24.3, NFAT5, BTLA, FAM193A, SLC28A2, CCDC66, LRRD1, JARID2, PRDM2, AC074141.3, USP24

Transcription factor: ZNF141 (zinc finger protein 141)
